EGR1 (early growth response 1)
Homo sapiens, ChEA3 tissue library, lymphatic

Content: genes co-expressed with the factor in samples of this tissue

Co-expressed genes (300):
KLF4 NR4A1 ATF3 CXCL2 DOK5 AQP1 APOLD1 OXGR1 FMOD CFD HMGCLL1 RP11-481H12.1 TUBAL3 MFAP4 RIPPLY2 SORBS1 CPXM2 CCDC3 PDLIM3 AOC3 CRYAB ECM2 ATP1A2 OGN LHFPL6
MFAP5 FILIP1L GLT8D2 SELP PRELP NEXN SOCS3 ID4 MYOCD MGP OMD CPE ANGPTL1 SCARA5 TMEM47 CSRNP1 EDIL3 TRIB1 THBD CCN3 PLN ADAMTS1 DCAF12L2 RAMP2 SFRP1
KLF9 FZD7 KCNS2 ADAM33 ACKR3 SMOC2 OSR2 MMP28 CNN1 PLPP3 DPT SPARCL1 PLAC9 TPM2 CTSK CASQ2 PI16 MYOC IRAG1 THBS4 JPH2 TPPP3 CXCL14 RASL12 CHSY1
ITIH5 MAOB ACTG2 DNAJC18 PLA2G4A PTGS2 DNAJB5 TGFB3 LMX1A NTN1 NPAS4 TNXB MYLK SOD3 TMOD1 HPSE2 H1-9P RND3 MSRB3 ANGPTL5 RPE65 GASK1A GADD45B DAB1 EMP1
RP11-309L24.6 SERTAD1 ANKRD29 TNMD C1QTNF1 SPEG IL33 PODN HSPB8 RCAN1 TAMALIN TENT5B SLIT3 NTRK3 JAM2 ITGA7 FHL1 RXRG FBLN2 APCDD1 RAB9B PCOLCE2 ENTREP1 LMOD1 GDF3
MXRA8 SCN4B EGR3 RAMP3 SLMAP ZFP36 CRTAP AC092718.1 C11orf96 MYC CLEC3B PNCK CCL8 PHYHIP RAPGEF4 HOXC12 MT1M EBF2 TMEM35A DES HSPB3 AC003682.17 DSTN CCN5 BCL2L2
FHL5 KLF11 CSDC2 SGCD SCN3B PLCXD3 PDZRN3 PI15 HSPB7 CAP2 SLC26A10P FOSB RERG PARM1 CSRP1 GPC3 ACTA2 CYP4X1 PTGIS RBM24 NFIL3 DBNDD2 TRPC4 ZFAND5 CYBRD1
SCARA3 MYH11 SGCE C1QTNF2 MYLKP1 APOD PPP1R12B TSPAN7 PRKAA2 DMRT3 RPL9P31 HTR2A CFL2 FAM180B FXYD1 PDGFC ADCY5 DCN FILIP1 MEDAG SYNDIG1 LRRC70 GDF10 PLA2G5 GSTM5
GAS6 PDZRN4 NTS HERC2P9 FBLN7 GAS1 IGFBP6 LCN6 ALDH1A2 ACKR4 PCDHB4 JUNB ASPN NR4A3 SGK1 BDH2 GNAL ZSCAN4 SLC1A7 NMNAT2 PDE1A HMGB3P10 PMP22 NPTN SBSPON
LAPTM4A C1QTNF7 HBEGF TEAD3 LUM NRN1 PLCB4 DEPP1 KITLG RP11-136C24.3 CHRDL1 GSN DLC1 HRCT1 OLFML3 PLA1A SBDS INMT GPR17 COPZ2 LGALS3 ROBO3 NXPH3 TCEAL4 ANO1
DTNA EFEMP2 EGR2 ADGRA2 TMEM74 XG SGCA PALM SYNPO2 TCEAL1 RRAD COL16A1 GSTA3 DPYSL3 TPM1 CPED1 HAPLN2 PENK AC013461.1 PPP1R14A LGALSL KANK2 SLC25A25 SNCAIP ADGRL3
FOXC1 SH3BGR NBL1 PALMD TMEM252 KCNMB1 ANGPTL2 ABCA10 ELN MT1A RBPMS OLFML1 GOLGA6L4 PALLD AEBP1 TCEAL3 CDK15 FERMT2 BAG2 HEY2 HSPB2 HR PDE5A FCER1A NDN
